pathological neovascularization
Mus musculus, Mouse Genome Informatics, Mammalian Phenotype annotations of single-gene genotypes

the proliferation of blood vessels in abnormal tissues or in abnormal positions

Identifier: MP:0003711
Synonyms: pathologic angiogenesis; pathologic neovascularization; pathological angiogenesis
Parent terms: is a abnormal blood vessel physiology
Child terms with annotated genes: cornea vascularization (49); choroidal neovascularization (21); retina neovascularization (42)

Genes whose perturbation gives this phenotype (12):
- Adam17 (a disintegrin and metallopeptidase domain 17): Adam17<woe>/Adam17<woe> PMID:20194968
- Anpep (alanyl aminopeptidase, membrane): Anpep<tm1Sid>/Anpep<tm1Sid> PMID:17360568
- Ecscr (endothelial cell surface expressed chemotaxis and apoptosis regulator): Ecscr<tm1Iked>/Ecscr<tm1Iked> PMID:21593423
- Errfi1 (ERBB receptor feedback inhibitor 1): Errfi1<tm1Gvw>/Errfi1<tm1Gvw> PMID:16087873
- Hpse (heparanase): Hpse<tm1Jpli>/Hpse<tm1Jpli> PMID:19360105
- Il1rn (interleukin 1 receptor antagonist): Il1rn<tm1Nick>/Il1rn<tm1Nick> PMID:15086551
- Naxe (NAD(P)HX epimerase): Naxe<tm1.1Lfan>/Naxe<tm1.1Lfan> PMID:28325782
- Ppm1a (protein phosphatase 1A, magnesium dependent, alpha isoform): Ppm1a<tm1.2Lavi>/Ppm1a<tm1.2Lavi> PMID:25196308
- Relb (Relb proto-oncogene, NFKB subunit): Relb<tm1Brv>/Relb<tm1Brv> PMID:10940923
- Robo4 (roundabout guidance receptor 4): Robo4<tm1Kzh>/Robo4<tm1Kzh> PMID:18345009
- Rpl24 (ribosomal protein L24): Rpl24<Bst>/Rpl24<+> PMID:10681427
- Vldlr (very low density lipoprotein receptor): Vldlr<tm1Her>/Vldlr<tm1Her> PMID:12972764

Further genes annotated to more specific terms (102):
- Ace2 (angiotensin converting enzyme 2)
- Adam15 (ADAM metallopeptidase domain 15)
- Adam9 (ADAM metallopeptidase domain 9)
- Afg1l (AFG1 like ATPase)
- Amotl2 (angiomotin-like 2)
- Angpt2 (angiopoietin 2)
- Angptl4 (angiopoietin-like 4)
- Ap1g1 (adaptor protein complex AP-1, gamma 1 subunit)
- Apoe (apolipoprotein E)
- Awat2 (acyl-CoA wax alcohol acyltransferase 2)
- Barx2 (BarH-like homeobox 2)
- Bcl2 (B cell leukemia/lymphoma 2)
- Bld (blind)
- Bmal1 (basic helix-loop-helix ARNT like 1)
- Bmper (BMP-binding endothelial regulator)
- Cbs (cystathionine beta-synthase)
- Ccl2 (C-C motif chemokine ligand 2)
- Ccr2 (C-C motif chemokine receptor 2)
- Ccr5 (C-C motif chemokine receptor 5)
- Cd1 (CD1 antigen complex)
- Cd44 (CD44 antigen)
- Cd46 (CD46 antigen, complement regulatory protein)
- Cd59a (CD59a antigen)
- Cd82 (CD82 antigen)
- Cdh13 (cadherin 13)
- Cisd2 (CDGSH iron sulfur domain 2)
- Col4a1 (collagen, type IV, alpha 1)
- Crb1 (crumbs family member 1, photoreceptor morphogenesis associated)
- Cx3cr1 (C-X3-C motif chemokine receptor 1)
- Cxcr2 (C-X-C motif chemokine receptor 2)
- Dll4 (delta like canonical Notch ligand 4)
- Dsc2 (desmocollin 2)
- Dstn (destrin)
- Eda (ectodysplasin-A)
- F3 (coagulation factor III, tissue factor)
- Fancf (Fanconi anemia, complementation group F)
- Fbn2 (fibrillin 2)
- Fign (fidgetin)
- Flt1 (FMS-like tyrosine kinase 1)
- Foxc1 (forkhead box C1)
- Foxe3 (forkhead box E3)
- Foxn1 (forkhead box N1)
- Frem2 (Fras1 related extracellular matrix protein 2)
- Gt(ROSA)26Sor (gene trap ROSA 26, Philippe Soriano)
- H2ax (H2A.X variant histone)
- Icam1 (intercellular adhesion molecule 1)
- Ifnar1 (interferon (alpha and beta) receptor 1)
- Ifng (interferon gamma)
- Il10 (interleukin 10)
- Ing5 (inhibitor of growth family, member 5)
- Inhbb (inhibin beta-B)
- Itgb2 (integrin beta 2)
- Itgb3 (integrin beta 3)
- Kat14 (lysine acetyltransferase 14)
- Kctd1 (potassium channel tetramerisation domain containing 1)
- Klhl20 (kelch-like 20)
- Lgr4 (leucine-rich repeat-containing G protein-coupled receptor 4)
- Lif (leukemia inhibitory factor)
- Limk2 (LIM domain kinase 2)
- Lmx1b (LIM homeobox transcription factor 1 beta)
- Map3k1 (mitogen-activated protein kinase kinase kinase 1)
- Mcph1 (microcephaly, primary autosomal recessive 1)
- Mmp2 (matrix metallopeptidase 2)
- Mmp7 (matrix metallopeptidase 7)
- Mmp9 (matrix metallopeptidase 9)
- Myh9 (myosin, heavy polypeptide 9, non-muscle)
- Nadsyn1 (NAD synthetase 1)
- Nfil3 (nuclear factor, interleukin 3, regulated)
- Nodal (nodal growth differentiation factor)
- Nos1 (nitric oxide synthase 1, neuronal)
- Nos2 (nitric oxide synthase 2, inducible)
- Nos3 (nitric oxide synthase 3, endothelial cell)
- Nostrin (nitric oxide synthase trafficker)
- Nrarp (Notch-regulated ankyrin repeat protein)
- Nrp1 (neuropilin 1)
- Optc (opticin)
- Pax6 (paired box 6)
- Pgf (placental growth factor)
- Plat (plasminogen activator, tissue)
- Plau (plasminogen activator, urokinase)
- Plekha5 (pleckstrin homology domain containing A5)
- Plg (plasminogen)
- Ppip5k2 (diphosphoinositol pentakisphosphate kinase 2)
- Ppp1r13l (protein phosphatase 1, regulatory subunit 13 like)
- Prph2 (peripherin 2)
- Ptgs2 (prostaglandin-endoperoxide synthase 2)
- Rfxap (regulatory factor X-associated protein)
- rnv6
- rnv7
- rnv8
- rnv9
- Rock2 (Rho-associated coiled-coil containing protein kinase 2)
- Sh3pxd2b (SH3 and PX domains 2B)
- Sirt6 (sirtuin 6)
- Slc4a5 (solute carrier family 4, sodium bicarbonate cotransporter, member 5)
- Spns2 (SPNS lysolipid transporter 2, sphingosine-1-phosphate)
- Stk35 (serine/threonine kinase 35)
- Tcra-J (T cell receptor alpha, joining region)
- Tgfa (transforming growth factor alpha)
- Ubac1 (ubiquitin associated domain containing 1)
- Vegfb (vascular endothelial growth factor B)
- Vstm4 (V-set and transmembrane domain containing 4)
